urogenital system development
Gallus gallus, Gene Ontology annotations

The process whose specific outcome is the progression of the urogenital system over time, from its formation to the mature structure.

Identifier: GO:0001655
Parent terms: is a system development; is a animal gross anatomical part developmental process
Child terms with annotated genes: cloaca development (1)
Aspect: biological process
Evidence codes: IBA biological aspect of ancestor; IEA electronic annotation; ISS sequence or structural similarity

Genes annotated directly (3):
- LHX1 (LIM homeobox 1): involved in, ISS
- OSR1 (odd-skipped related transciption factor 1): involved in, IBA; IEA
- OSR2 (odd-skipped related transciption factor 2): involved in, IBA

Genes annotated directly: involved in, IEA (4):
EPHB2 EPHB3 FOXB1 NKX3-1

Further genes annotated to more specific terms (1):
WNT11
